# endoplasmic reticulum-lysosome membrane contact site

Organism: Mus musculus
Source: Gene Ontology annotations
Aspect: cellular component
Evidence codes: IEA electronic annotation; IMP mutant phenotype; ISO sequence orthology

An organelle membrane contact site between the endoplasmic reticulum membrane and the lysosomal membrane.

Genes annotated directly (2):
- Pdzd8 (PDZ domain containing 8): is active in, IMP PMID:36465123; IEA; ISO | located in, IEA
- Zfyve27 (zinc finger, FYVE domain containing 27): is active in, ISO

Identifier: GO:7770052
Synonyms: ER-lysosome contact site; ER-lysosome MCS; lysosome-ER membrane contact site
Parent terms: is a endoplasmic reticulum-vacuole membrane contact site; is a endoplasmic reticulum-endolysosomal membrane contact site
